Organism: Homo sapiens
Source: PTMsigDB
Category: disease-associated sites curated by PhosphoSitePlus

Proteins with sites that go up (5):
- IKBKB (inhibitor of nuclear factor kappa B kinase subunit beta): S181 up; S177 up; PMID 34803708
- NLRP3 (NLR family pyrin domain containing 3): Y861 up; PMID 27043286
- CTNNB1 (catenin beta 1): S552 up; PMID 20580720
- TNFRSF1A (TNF receptor superfamily member 1A): S381 up; PMID 21724995
- RELA (RELA proto-oncogene, NF-kB subunit): S536 up; PMID 34803708

Signature: colonic inflamation
